microRNA: rno-let-7d-5p
Species: Rattus norvegicus
Database: miRDB v6.0
Method: targets predicted by MirTarget, scored from 50 to 100; a score above 80 is most likely real

Predicted targets, score 80 to 90 (71):
- Hectd2 (HECT domain E3 ubiquitin protein ligase 2)
- Prl3b1 (prolactin family 3, subfamily B, member 1)
- Plekha8 (pleckstrin homology domain containing A8)
- Fzd4 (frizzled class receptor 4)
- B3galt4 (Beta-1,3-galactosyltransferase 4)
- Ercc6 (ERCC excision repair 6, chromatin remodeling factor)
- Dtx2 (deltex E3 ubiquitin ligase 2)
- Prpf38b (pre-mRNA processing factor 38B)
- Mycn (MYCN proto-oncogene, bHLH transcription factor)
- Cbx2 (chromobox 2)
- Coil (coilin)
- Rdx (radixin)
- Ndst2 (N-deacetylase and N-sulfotransferase 2)
- Smim3 (small integral membrane protein 3)
- B3galt1 (Beta-1,3-galactosyltransferase 1)
- Grid2ip (Grid2 interacting protein)
- Lipt2 (lipoyl(octanoyl) transferase 2)
- Fam135a (family with sequence similarity 135, member A)
- Abcb9 (ATP binding cassette subfamily B member 9)
- Ahctf1 (AT hook containing transcription factor 1)
- Nphp3 (nephrocystin 3)
- Limd2 (LIM domain containing 2)
- Map4k3 (mitogen-activated protein kinase kinase kinase kinase 3)
- Mapk6 (mitogen-activated protein kinase 6)
- Kiaa0930 (KIAA0930 homolog)
- Nipal4 (NIPA-like domain containing 4)
- Slc35d2 (solute carrier family 35 member D2)
- Plekho1 (pleckstrin homology domain containing O1)
- Slc20a1 (solute carrier family 20 member 1)
- Mdfi (MyoD family inhibitor)
- Zmat4 (zinc finger, matrin type 4)
- Ccdc134 (coiled-coil domain containing 134)
- Efhd2 (EF-hand domain family, member D2)
- Zfp275 (zinc finger protein 275)
- Cnot6l (CCR4-NOT transcription complex, subunit 6-like)
- Clasp2 (cytoplasmic linker associated protein 2)
- Pgrmc1 (progesterone receptor membrane component 1)
- C15h8orf58 (similar to human chromosome 8 open reading frame 58)
- Ppargc1b (PPARG coactivator 1 beta)
- Rfx6 (regulatory factor X, 6)
- B3gnt7 (UDP-GlcNAc:betaGal beta-1,3-N-acetylglucosaminyltransferase 7)
- Ago3 (argonaute RISC catalytic component 3)
- Itgal (integrin subunit alpha L)
- Zfp282 (zinc finger protein 282)
- Tgfbr1 (transforming growth factor, beta receptor 1)
- Gpr132 (G protein-coupled receptor 132)
- Slc6a1 (solute carrier family 6 member 1)
- Apbb3 (amyloid beta precursor protein binding family B member 3)
- Ddi2 (DDI proteasomal shuttling factor 2)
- Aen (apoptosis enhancing nuclease)
- Rcn1 (reticulocalbin 1)
- Prtg (protogenin)
- Begain (brain-enriched guanylate kinase-associated)
- Wnt9a (Wnt family member 9A)
- Ddx19a (DEAD-box helicase 19A)
- Rasgrp1 (RAS guanyl releasing protein 1)
- Cldn12 (claudin 12)
- Dcaf15 (DDB1 and CUL4 associated factor 15)
- Taf9b (TATA-box binding protein associated factor 9b)
- Cercam (cerebral endothelial cell adhesion molecule)
- Tbkbp1 (TBK1 binding protein 1)
- Thoc2 (THO complex subunit 2)
- Fign (fidgetin, microtubule severing factor)
- Xkr8 (XK related 8)
- Kctd17 (potassium channel tetramerization domain containing 17)
- Snx16 (sorting nexin 16)
- Brd3 (bromodomain containing 3)
- Stk40 (serine/threonine kinase 40)
- Il6 (interleukin 6)
- Smarcad1 (SNF2 related chromatin remodeling ATPase with DExD box 1)
- Kif2b (kinesin family member 2B)

Predicted targets, score 90 to 100 (44):
- Adamts12 (ADAM metallopeptidase with thrombospondin type 1 motif, 12)
- Adamts15 (ADAM metallopeptidase with thrombospondin type 1 motif, 15)
- Fbxl12 (F-box and leucine-rich repeat protein 12)
- Acer1 (alkaline ceramidase 1)
- Col4a1 (collagen type IV alpha 1 chain)
- Vstm5 (V-set and transmembrane domain containing 5)
- Igf2bp2 (insulin-like growth factor 2 mRNA binding protein 2)
- Adrb3 (adrenoceptor beta 3)
- Ehhadh (enoyl-CoA hydratase and 3-hydroxyacyl CoA dehydrogenase)
- Rab11fip4 (RAB11 family interacting protein 4)
- Faslg (Fas ligand)
- Arhgap12 (Rho GTPase activating protein 12)
- Gng5 (G protein subunit gamma 5)
- Adrb2 (adrenoceptor beta 2)
- Lin28a (lin-28 RNA binding posttranscriptional regulator A)
- Snn (stannin)
- Pla2g3 (phospholipase A2, group III)
- Pxdn (peroxidasin)
- Tspan5 (tetraspanin 5)
- Zfp512b (zinc finger protein 512B)
- Gxylt1 (glucoside xylosyltransferase 1)
- Cdc34 (cell division cycle 34, ubiquitin conjugating enzyme)
- Tmprss2 (transmembrane serine protease 2)
- Tyk2 (tyrosine kinase 2)
- Slc2a12 (solute carrier family 2 member 12)
- Lrig2 (leucine-rich repeats and immunoglobulin-like domains 2)
- Hic2 (HIC ZBTB transcriptional repressor 2)
- Ddx19b (DEAD-box helicase 19B)
- Zfyve26 (zinc finger FYVE-type containing 26)
- Zfp583 (zinc finger protein 583)
- Gatm (glycine amidinotransferase)
- Rpusd3 (RNA pseudouridine synthase D3)
- Pbx1 (PBX homeobox 1)
- Nme6 (NME/NM23 nucleoside diphosphate kinase 6)
- Has2 (hyaluronan synthase 2)
- Masp1 (MBL associated serine protease 1)
- Msantd5 (Myb/SANT DNA binding domain containing 5)
- Pald1 (phosphatase domain containing, paladin 1)
- Pbx3 (PBX homeobox 3)
- Tmem65 (transmembrane protein 65)
- Nme4 (NME/NM23 nucleoside diphosphate kinase 4)
- Edn1 (endothelin 1)
- Acvr1c (activin A receptor type 1C)
- Ptafr (platelet-activating factor receptor)
